microRNA set: Npas3
Species: Mus musculus
Database: miEAA, TransmiR Transcription factors precursor

microRNAs (129):
mmu-mir-93, mmu-mir-8115, mmu-mir-3087, mmu-mir-7065, mmu-mir-6986, mmu-mir-5104b, mmu-mir-351, mmu-mir-6937, mmu-mir-6931, mmu-mir-340, mmu-mir-6955, mmu-mir-6922, mmu-mir-153, mmu-mir-7675, mmu-mir-6899, mmu-mir-3064, mmu-mir-3069, mmu-mir-7020, mmu-mir-6904, mmu-mir-5113, mmu-mir-101a, mmu-mir-6999, mmu-mir-7115, mmu-mir-7039, mmu-mir-6910,
mmu-mir-7235, mmu-mir-3077, mmu-mir-8105, mmu-mir-1946b, mmu-mir-103-1, mmu-mir-6927, mmu-mir-132, mmu-mir-5046, mmu-mir-151, mmu-mir-7652, mmu-mir-7009, mmu-mir-3075, mmu-mir-6546, mmu-mir-6956, mmu-mir-7082, mmu-mir-6929, mmu-mir-5620, mmu-mir-7005, mmu-mir-1932, mmu-mir-219a-1, mmu-mir-702, mmu-mir-1927, mmu-mir-3057, mmu-mir-1190, mmu-mir-185,
mmu-mir-3081, mmu-mir-5129, mmu-mir-8097, mmu-mir-6946, mmu-mir-503, mmu-mir-339, mmu-mir-101c, mmu-mir-3093, mmu-mir-331, mmu-mir-7053, mmu-mir-5134, mmu-mir-6901, mmu-mir-6979, mmu-mir-7035, mmu-mir-7654, mmu-mir-6374, mmu-mir-3535, mmu-mir-6402, mmu-mir-1191b, mmu-mir-5100, mmu-mir-3094, mmu-mir-6925, mmu-mir-212, mmu-mir-301a, mmu-mir-5128,
mmu-mir-5114, mmu-mir-6371, mmu-mir-8120, mmu-mir-5125, mmu-mir-1b, mmu-mir-7012, mmu-mir-3473f, mmu-mir-7036a, mmu-mir-3092, mmu-mir-7231, mmu-mir-7219, mmu-mir-6911, mmu-mir-7a-1, mmu-mir-9-1, mmu-mir-3109, mmu-mir-7063, mmu-mir-219c, mmu-mir-3082, mmu-mir-326, mmu-mir-3084-1, mmu-mir-6418, mmu-mir-7669, mmu-mir-3083b, mmu-mir-1981, mmu-mir-322,
mmu-mir-106b, mmu-mir-7024, mmu-mir-9-2, mmu-mir-7013, mmu-mir-7240, mmu-mir-6958, mmu-mir-6998, mmu-mir-25, mmu-mir-12180, mmu-mir-186, mmu-mir-423, mmu-mir-7075, mmu-mir-760, mmu-mir-6387, mmu-mir-148a, mmu-mir-210, mmu-mir-6921, mmu-mir-687, mmu-mir-193a, mmu-mir-7041, mmu-mir-12193, mmu-mir-7016, mmu-mir-3091, mmu-mir-7073, mmu-mir-7069,
mmu-mir-344c, mmu-mir-6965, mmu-mir-6769b, mmu-mir-6962
